Gene set: AURA
Species: Homo sapiens
Database: Harmonizome dataset Kinase Library Serine Threonine Kinome Atlas
Description: aurora kinase A. The protein encoded by this gene is a cell cycle-regulated kinase that appears to be involved in microtubule formation and/or stabilization at the spindle pole during chromosome segregation. The encoded protein is found at the centrosome in interphase cells and at the spindle poles in mitosis. This gene may play a role in tumor development and progression. A processed pseudogene of this gene has been found on chromosome 1, and an unprocessed pseudogene has been found on chromosome 10. Multiple transcript variants encoding the same protein have been found for this gene. [provided by RefSeq, Jul 2008] (NCBI Entrez Gene Database, 6790)
Set type: kinase
Association: substrate-kinase associations from high-thorughput phosphoproteomics data
Measurement: protein phosphorylation by PSPA

Genes (100):
PTGER4, MYBPC3, TNNI3, KIAA1671, CD163L1, SACK1H, SEPTIN1, PARP8, ARID3A, GOLGA3, PLEKHG3, RRAD, PPP1R11, SGPP1, SENP6, TRA2A, MYD88, ARHGAP11A, CTNNB1, TTN, PRKAB1, LRCH3, OSBPL5, RIPOR2, KDM3B,
SRC, SETX, PBRM1, KIFAP3, GCSAM, TBC1D30, LAT, TNFRSF11A, PDE4A, PDE4B, PDE4C, XRN2, RASAL3, RNF25, ATR, PRKAG2, ACTL8, ASPHD1, STAR, RAB11FIP5, PRKCA, ARID4A, DGUOK, DMXL1, PDE4D,
BCLAF1, BAIAP2L2, SALL3, GRK7, VANGL1, DENND4A, ATOSB, CLK3, ASH1L, IRF2BP2, IRF2BPL, TMEM131, LMOD1, AEBP2, EPB41L2, ABLIM3, SLK, CEP128, FCHSD2, AGAP2, PPHLN1, CDCA2, NFATC4, IL1A, PUM2,
PUM1, MYO1E, MYO10, RASSF1, CHD2, CDK13, CDK17, SPEG, NES, TNS1, EIF4G1, MYO1F, DENND4C, NUMA1, KCNH2, CDC25B, PYGL, PYGM, KIF1C, MAP4K1, RBM15B, ZFR, MAP3K2, SETD2, MKI67
